CHiP NANOG-18347094
Mus musculus, Enrichr library ESCAPE

Study: PMID:18347094
Set type: gene sets from embryonic stem cell studies: binding targets, perturbation responses, interactions and screen hits
Resource: http://www.maayanlab.net/ESCAPE/

Genes (1905):
0610025P10RIK, Slc25a53, Pigg, Mtus1, Raver1, Slc39a10, Hoxb2, Cdca3, Rnase12, Tefm, Exosc5, Ccdc158, Patz1, Baiap2l1, Lcor, Tvp23b, Gpr108, Ehd4, Hvcn1, Zfp169, Mobp, Mavs, Ppef2, Tlx2, Twsg1,
Traf4, Epha1, Nsf, Meox2, Dnah5, Eml4, Casq2, Scrt1, Slc39a14, Cic, Pcdhgc3, Lrrc23, Uhrf2, Kbtbd3, Otx1, Eno4, Bet1, Susd6, Vim, Timp4, Ptgfrn, Irx4, Kctd9, Zfp704, Schip1,
MGC99845, Tceal8, N4bp2, H4c11, Cdca7, Vwf, Calm1, Ncaph, Vmn1r233, Max, Epb41, Shisa2, Tmc8, Lpp, Actn4, Zfand5, Actn1, Chst15, 9130023F12RIK, Tmem167b, Lyrm9, H4c14, Irx2, Vmn1r226, Mlx,
Uhrf1, Etv1, Agpat1, Trim2, Hsp90ab1, Golph3, Phf13, Pou6f2, Prss50, Gpx4, Hspa1l, Barhl2, Gpa33, Npy, Rgma, Nrtn, Lpar4, Otud7a, Tigd5, Nup35, Frat2, Ptprz1, B3galt4, Atp10d, Il17rd,
Gpr21, Mllt10, Apoa2, Spire2, Sesn3, Tmem256, Ifitm5, Slc6a15, G3bp1, Mrps18b, Map3k8, Nkx1-2, Mbd6, Ttn, Ank3, Zc3h12a, BC051628, Ndufaf3, AA536743, Mapkap1, Snx11, Tbc1d1, Uts2r, Zfp397, Dnai7,
Maml1, Srsf1, Cdkl3, Rhpn2, Itga1, Pcdhgb5, Lin28a, Hook2, Tex264, Ppp1r16a, Alg14, Ccdc187, Cks1b, Specc1l, Casp3, Cdhr1, Otud7b, Bcat1, Cobl, Trmt10a, L1td1, Klhl34, Memo1, Msmb, Fndc7,
Fcho2, Dpysl4, Cast, Prrc2a, Jakmip1, Spns1, Rasgrp1, Ldhb, Pdgfrl, Dusp19, Ftl2-ps, Ccdc33, Kcng3, Nr2e1, N4bp3, Fam98a, Cadm1, Uba3, Iqck, Stard4, Gprc5a, Smcr8, G6pc2, Cdx1, Tnfrsf19,
4921524J17Rik, Tatdn2, Sulf2, Shc4, Trpm1, Dppa5a, Fzd10, Tbx3, Ppp2r2b, Dyrk3, Ogt, Sirpa, Tomm40l, Hsp90aa1, E2f6, Ptpro, Trmt1, H2ax, Adgra2, Tbx4, TCTE3, Hdlbp, Fzd2, Atp6v1a, Kat2b,
Ddx39b, Klhl21, Mycn, Ap2b1, 4933427D14Rik, Mettl15, Pla2g4e, Peak1, Nefl, Eloc, Mas1, Fignl1, Ddx42, Pde1a, Prkar2a, Ddit4l, Kirrel2, Tmem52b, Mmp11, Msln, Wee1, Tbc1d13, Dido1, Glrp1, Prss8,
Pdha1, Nid2, Atg10, Ddr1, Fgf21, Tnfsf9, Sema5b, Ect2, Fut9, Slc38a1, Harbi1, Crygd, Igf2bp3, Dock5, Sox2, Naa10, Dmd, Enox1, Tmem123, Nkx2-2, Pkmyt1, Lama1, Slc13a2, Magi1, Scarb2,
Ntrk2, Ubald2, LOC434436, Hmg20a, Nolc1, Ccnd2, Klf12, Or4k36, Ripply1, Mbtps2, Axin2, Pim1, Cadm3, Fam120c, Set, Lonrf1, Mrtfa, Ly96, Epn2, P2rx3, Lrch4, Mef2d, Ccni, Pakap, Actrt2,
Otx2, Ell3, Rgs16, Gm973, D8Ertd738e, Hax1, Adrb3, Trp53, Thap2, Lnx1, Ccdc38, Mep1a, Ywhaq, Tcea1, Usp12, Gprasp1, BC057371, Heg1, Csrnp1, Hes3, Muc1, Tmem140, Usp48, Ntn1, Ube2d2a,
Spry4, Fam162a, Emc10, Zfp212, H2ac22, 2410137M14Rik, Pelp1, Clrn1, Fzd8, Chd7, Msx2, Nfatc3, Trappc8, Pdhb, Mcam, Snai1, Ptprt, Itgb8, Ric8b, Pgap6, Rasl11b, Prepl, Hk3, BC024479, Cenpa,
Pipox, Mthfr, Arhgap28, Mettl9, Trim36, Chml, Kmt5c, Tdh, Zcrb1, Tfpi, H2bc15, Gramd1a, Smarca2, Zcchc7, Tmem60, Calr3, Calu, Cldn4, Slco5a1, Atp11b, Slc16a6, Cped1, BC006779, Lima1, Ankrd52,
Pdgfc, Elmod3, LOC629678, Hoxa7, Zfp532, Zfp219, Mrfap1, Gpr146, Cachd1, Slc43a1, Or5aq6, Tle6, BC023744, Pten, Fermt1, Camk2b, Fgf5, Nyap1, Fblim1, Aebp2, Asf1b, Rps21, Id1, Wac, Zfpm1,
Stk35, Hnrnpdl, G2e3, Stmn2, Atp5mc2, Slc16a2, Rgmb, Tubb2b, Eif4a1, Slc5a11, Ttc39b, Gjb5, Rffl, Rnf5, Mov10, Dpp6, Pde4dip, Ptpn2, Sacs, Pex12, Eno1, Naa50, Letmd1, Shf, Vgf,
Eya1, Ppp1r9b, Hs6st2, Hs6st1, Ddhd1, Itgb3, Smpd1, Vta1, NAME, Serbp1, Sars1, Dst, Slc7a3, Adap1, Zfp36l1, Mesd, Cenpi, Hck, Kank4, Mfsd6, Cited4, Mlst8, Cchcr1, Fgfbp1, Amotl2,
Casz1, Kdm2b, Ctdsp2, Robo1, Cpsf4l, Lrrc15, Pccb, Dnmt3b, Palld, Mocos, Cd24a, Sypl2, Tmprss11a, Megf9, Ror1, Rab20, Cd300ld3, Glcci1, Rps18, Slco2a1, Dcun1d3, H4c12, Dus3l, Ddc, Khdc3,
Gsta2, Klhl26, Prr13, Dipk2a, Tle4, Glul, Mcl1, Nqo1, H2bc22, Zfp317, C230071H18RIK, Enoph1, Chlsn, Tex2, Niban1, Prrx2, Klhdc7a, Map4k4, 1700030K09Rik, Zfp148, Htr1b, Ms4a10, Oacyl, Tcf7, Cryzl1,
Grep1, Tesk2, Kcnc4, Slc44a4, Lrrn2, Zw10, Crispld1, Mcf2, Kbtbd8, Vpreb3, Mtcl3, AW548124, Ablim1, Cep112, Hexim1, Kif11, Cd4, Capzb, Chmp3, Dhrs3, Dbp, Zbtb22, Tnk1, Gata3, Mnx1,
BC049762, Arsa, P4ha3, Slc37a1, Scd2, Slc38a12, Ca11, Agpat5, Rapgef3, Ebf3, Hmgxb3, Pura, Abce1, Acap1, Agbl4, Bahd1, Pdlim1, Cldn14, Tcim, Zswim1, Spaca5, Tmc6, H2bc6, Cacna2d1, Wdr47,
Prps1, Polr1h, Atxn7l1, Edn1, Kcnn2, Trim71, Limch1, Sec61g, Prss30, Olfml2a, Ppp2r1a, Khsrp, Lefty1, Nfib, Myl12b, Emb, Atxn2, Tpm3, Taf1, Mcrs1, Dnajc6, Map3k7, Trappc2b, Sppl3, Mzf1,
Phip, Atn1, Ackr4, Ulk1, Ppp1r3b, Klhl32, Top3a, Rnf26, Znhit3, Pcdhgb7, Zfp444, Amdhd2, Wrap53, Tbrg1, Pcgf1, F2rl1, Nrf1, Nfe2l1, Cycs, Arl14epl, Abcd4, Naprt, Zfp42, Chrna4, Dact2, Nhsl3,
Trh, Jaml, Rfx1, H2bc18, Upp1, Sms, Sh3kbp1, M1ap, Zdhhc14, Sctr, Vangl1, Ripk4, Rif1, LOC620631, Det1, Zcchc8, Ccdc47, Nek9, Spag9, Pef1, Lrrc18, Tbc1d8b, Srp68, Hhip, Synm,
Lrriq4, Itpk1, Hoxa10, Ccdc162, Fbxl13, BC027663, Dele1, Utf1, Chd2, Arl6ip5, Csnk1a1, Thbs2, Mcf2l, Foxd4, Slc27a2, Gsk3a, BC004728, Kit, Zic2, Armcx5, Agtrap, Hspa1b, Usp39, Slc1a1, Src,
Ralbp1, Cnga3, Mob4, F11, Rnf151, Brms1, Slc9a2, Lnpep, Chpt1, Retsat, Glud1, Sp2, Dmxl1, Tnfaip8, Rpl10, Cd47, Smad6, Spry2, Tiparp, Stox2, 4933407I18Rik, Dnd1, Rps2, Tgif1, Ino80,
Tmem125, Baiap2, Mknk1, Vps52, Zfp608, Kif3a, Fbxo27, Mad1l1, Ubb, Aldh2, Or52m1, Kncn, Pltp, Cmas, Zfp568, Cpa2, Dll1, Ywhag, BC027127, Gemin7, Grb2, Scn1a, Stxbp4, Ankrd54, Meis1,
Slc12a8, 2810408A11Rik, Scyl2, Cbx3, Syne2, Gip, Chmp5, Hoxd4, Nkain4, Ttyh1, Camk2n1, H2az1, Tcea3, Pak4, Sh3rf1, Tjp2, Wdr82, Csnk1e, Fstl1, Dusp6, Neurog1, Rbbp7, Plpp3, Nfkbil1, Slc45a4,
Rab5a, Ankrd6, Hoxa9, Kctd3, Krt12, Hlf, Ppm1k, Uprt, Hdac7, Tgfbr3, Ikzf1, BC011487, Helz, Slc6a7, BC048507, Cnot10, Coro6, Sp8, Chtop, Lyrm1, Urm1, S100a11, Ankrd10, Igfbp2, Tspan15,
Lrig3, Pik3r1, Saa4, Thoc7, Kcnip2, Acaa1a, Sun1, Ddx17, Adora2b, Acvr1, Capns1, Ing1, Dmtn, Tnfrsf1b, Neurog2, AU016693, Tigd2, Itgav, Por, Gramd2b, H4c8, Zfc3h1, Kif21a, Mmgt1, Lgr4,
Tcp11x2, Bcl9l, Snrpn, Fam221a, Kdm3a, Grsf1, H3c14, Krt42, Trim45, Stra6, Spock3, Cnga1, LOC634428, Evx1, Rbpj, Arhgap8, Gria3, Dgke, Hagh, Foxa2, Yy2, Msgn1, Leng8, Tmem168, Hnrnpl,
Ddah1, Pdgfra, Gnpnat1, Smap2, Zcchc13, Tmed1, Gid8, Morf4l2, Prkab1, Foxh1, Kifc3, Rpa3, Mthfd1, Dctn4, Galr2, Ift70a1, Gna14, Cdh1, Sall1, Prrg4, Brpf3, Trib2, Notch1, Klhl2, Crtac1,
AW822216, Arid5b, Cks2, Stmn1, BC035537, Ube2k, Hopx, Or4k2, Loxl4, Tnip1, Zfp280d, Grk3, Dalrd3, Psd3, Tgfa, Tcf7l2, Hsd17b11, Tyk2, Tcf25, Lrrc34, Slc6a1, Cemip2, Cox11, Bmi1, Nop56,
Mxra7, Hk2, Serf2, Lrr1, Med12, Suds3, Fcgr1, Fhit, Vrtn, Usp11, Clk4, Ppp1r15b, BC017133, Foxn4, Enah, Rprd2, Derl3, Rcan3, C2cd5, Plscr1, Bphl, Srrm3, Foxb1, Atcay, Tex36,
Rasip1, Gdf3, Hinfp, Bicra, Olig2, Robo2, Tpd52, Gimap9, Bcl2l14, Upp2, Ccne1, Rps19, Ier5l, Fggy, Cnot11, Hexa, Slc25a40, Katnb1, Usp49, Nab2, Rprm, Ccnl2, Ankrd35, Tnk2, Gpd1l,
Stk39, Epop, BC013481, Tfap2a, LOC654470, Ksr1, Cln6, Dact1, Pcdhga9, Sapcd1, Nfe2l2, Prmt8, Uchl1, Bnip1, BC065112, Eif4b, Igsf1, Hoxa11, Tfcp2l1, Ptch1, Slmap, Spire1, Atg101, Thra, Ehf,
Defb1, Nodal, Dhx32, Trim25, Stard13, Gpr19, Snx10, Olig3, Adipor2, Supt20, Cxxc5, Sash1, Dkk1, Cds1, Mtus2, Dag1, Btn2a2, Sbk1, Npepps, Masp2, Atat1, Hoxb1, Fahd1, Nagk, Plekha7,
Pcdh8, Ints2, Bco2, Ypel5, Tmem132d, Samm50, Zfr, Calcb, Rapgef2, 40431, Abl1, Rpap1, Srms, Fam135b, Kif5a, Pax7, Rgs12, Mreg, Asic4, Txndc17, Gatad2b, Ubl3, Midn, Atp8a1, S100a1,
Trit1, Nkx2-9, Gsta4, Tmem97, Ybx1, Spag7, Ppp6r3, C1qtnf9, Thumpd3, Phf10, Sp1, Mtss1, Stk38l, AU024582, Adam19, Dok1, Hmgxb4, Cdh8, Ackr3, Tecta, Blnk, Dipk1c, Fam3c, Polr2m, Cckar,
Eif1, Fgf1, Ccn2, Fkbpl, Plekhh3, Mrm2, Nat8, Apc, Scamp3, Ccdc160, Ist1, Hspa9, Armc10, Coq2, Osbpl3, Sp3, Rasal2, Zfp57, Hoxd11, Gpr87, Aqp11, Zscan10, Drc8, Glod5, Mbtps1,
Mak16, Egln3, Nucks1, Gna13, Zbtb45, Elavl2, Entrep3, Rhd, Yipf5, Doc2b, Arfgef3, Aurka, Snw1, Mllt6, Lrrc2, Hsh2d, Nat9, Camkmt, Kdm8, Ermardl2, Phtf2, Secisbp2, Mid1ip1, Traf7, Sorbs1,
Grap2, Maco1, Tdrd3, Mri1, BC089491, Gnrh1, Chchd3, D630039A03Rik, 1700001O22Rik, Huwe1, Vav3, Bdnf, AF397014, Pphln1, Prrc2b, Dnaaf3, Tapbp, Zfp182, Epb41l2, Pdgfa, Zfp1, Cysltr1, Map10, Cdkn1a, Pitpnm3,
Mgat3, Spry1, Plekha1, Cd8b1, Larp7, Klf9, Actc1, Msi2, Tm2d2, Pepf, Alpl, Hbs1l, Cbx1, Cdyl, Otop1, Pitpnc1, Usp10, Ap2a1, Slit2, Atf6b, Ephb4, Gpr83, Gm867, Slc12a9, Anapc10,
Ubl7, Reep3, Adnp, Pgghg, Pdcd7, Rest, Luzp1, Lbx2, Vegfc, Eif5a, Rpl21, Or51g2, Guca2a, Atp5mg, Ahcy, Igf1, Loxl3, Gpr6, Evc2, Hk1, Rfx4, Mapkbp1, Gsc, Uncx, Wdr55,
Zfp819, Arl15, Fam131a, Neurod1, Zkscan17, Atp6v0a2, Mafa, Zfp13, Pcdhga11, D16Ertd472e, Gbx2, Dusp4, Eif2ak3, Zfp428, Mix23, Dazap1, Epcam, Ube2z, Ppm1b, Sparc, Epb41l3, Ca14, Tmeff1, Zfp46, Serpinb1a,
Has3, Mb21d2, Hspbap1, Rbbp5, Hmces, Rigi, Reg3g, Plcg2, Tmub2, Haus2, Zfp280c, Gsx2, Rcc1l, Eps15, Zbtb34, Zfp469, Fscn1, Bcl6, Rap1b, Itgb1bp1, H2bc3, Nr2c2ap, Capza2, Krtap13-1, Hspb1,
Cntf, Wnt8a, Rnf220, Sesn2, Bahcc1, Nup153, Brwd1, Yars2, Rbm15, Pdlim4, Armcx1, Bcas3, Cxxc4, Dzip1, Zfp106, Ube2v2, Igf2, Pde7a, Chst10, Rhof, Spic, Serpinb6c, Sgms1, Tktl2, Hoxb4, Rmnd5b,
Ezh2, Cntnap3, Cipc, Mlh3, Spred1, Amd2, Cox6b2, Cdkn1b, Smg7, Nrsn1, Sgk1, Eif4g3, Slc12a6, Kif23, Myh9, Hs3st3b1, Vdac1, Flrt3, Kdm3b, Nkiras2, Gjb3, Rnf13, Zfp536, Hormad2, Cldn3,
Slc12a2, Pvr, Itga9, Rps6ka2, Amot, Rdx, Kcnmb2, Fryl, Lama5, Ddit4, Tns3, Trp53bp1, Zkscan14, Sptlc2, Srgap3, Gpc4, BC052040, Lmbrd2, Sox6, Arhgap4, Ppp1r35, Mgat4a, Ezr, Mdk, Snap23,
Epb41l4a, Ifitm2, Rpl13, Commd3, Btbd3, Utrn, Sez6, Aasdhppt, Spp1, Impa2, Rmnd5a, Rai14, Phf12, Rep15, Slc38a4, Trerf1, Nkx6-1, Spc24, Ncf1, Egf, Notch4, Gpc6, LOC100039968, S1pr2, S100a13,
Pik3cd, Rassf3, Slc29a1, Abcc4, BC025462, Ccdc85a, Armc12, Hexd, Tlr3, Cxcl3, Liph, Opn3, Dnmbp, Slc5a1, Rnaseh2b, Raf1, Krt85, Hoxd3, Cfp, Cnst, Timd4, Kctd15, Mblac2, Jam2, Tmem144,
Usp43, BC043301, Rerg, Sepsecs, Vgll4, Peg10, Nr6a1, Bod1, Rnf125, Tac4, Adk, Igf2bp2, Hip1, Sfrp1, Stmn3, Asb6, Porcn, Ccnb3, Enpp3, Ncoa4, Maged1, Cbx5, Them7, H1f5, Nit2,
Ext1, Ncam1, Tspan9, Rtp4, Pax6, Arnt, Ube2b, Flywch2, Slc15a4, Nr0b1, Mmp25, Klf3, Hyal1, Alg13, Scgb3a1, Tnip3, Rabgap1l, Cep152, Dbf4, Dlgap3, Fli1, Myo5a, Tars2, Nxph3, AW549877,
Slc9a9, Gtf2h5, Fgf10, Hilpda, 9530068E07Rik, Dnmt3a, Ndc1, Macroh2a2, Lats2, Ark2n, Adcy5, Pde8b, Noct, X83328, Brca1, Trmt1l, Tent2, Ccdc163, Grm4, Ccdc202, Apobec1, Rab11fip2, Ociad2, Socs2, Kmt2c,
Trip12, Arhgap17, Os9, Smg5, Kat7, Sftpd, Cep70, Siglecf, Sfrp5, Ptk7, Ptms, Akap19, Ago1, Ppp1r11, Lurap1l, AW049829, Hoxb6, Irf2bpl, Acot1, Stil, Lysmd3, Osbpl1a, Gigyf2, Agfg1, Tbp,
Prr11, Mpeg1, Tmod3, Cerkl, Cstf1, Spin1, Dcc, BC019537, Kcnj8, Gsx1, Fgfr1, Dab2ip, Aktip, H3c13, Zbtb7a, Tbl1xr1, Rab11b, Rpp25, H2ac4, Psmb1, Fnbp4, Rfc5, Lrrc28, Fgd4, Grhl3,
Lpar6, Parp1, Icmt, Cmklr2, Dgkq, Kcnj16, Phf8, Cdca2, Slc15a1, Mras, Hic2, Ppp1r10, Rab38, Cntnap1, Ostf1, Lekr1, Pld4, Tenm4, Rps10, Klf2, Fbxo15, Pth1r, Bhlhe40, Kdm4b, Khdrbs1,
Wasl, Vit, Wsb2, Coq10a, Abhd2, Skida1, Etv5, Grtp1, Stat4, Ppt1, Actr3b, Mapk1ip1, Sh3bp4, Gmeb1, Rpia, Hmmr, Tlnrd1, Sema4b, Gclm, Rfx2, Fam234b, Cltc, NAT6, Plin3, Oga,
Rps6ka3, Cripto, Cd38, Stx1a, Plekhg3, Cdc42ep4, Nhsl1, Tbc1d9, Lrrc57, Radil, Pfkp, Cyp4f13, Acvr2a, Cwc15, Satb1, Tril, Onecut1, Zkscan5, Myo3b, Cox7b, Map4k3, Etfrf1, Ckap2l, Dppa3, Ndrg4,
Eras, Pllp, Pou5f1, Smad7, Invs, Rab2b, Cmc2, Zfp296, Nlgn2, Lrpap1, Ciart, Frs2, Polr1has, Plekhg1, Slc7a9, Bcar3, Sgo1, Amd1, BC065397, Tfap2c, Cdsn, Nfkbiz, Mtrf1l, Gadd45g, Chst8,
Trim8, Plekha2, Tmem87b, Scaf4, OLFR13, Tceal9, Tomm7, Oasl2, B4galt1, H3c2, Zeb1, Slc35f2, Akap1, Zbtb16, B3gnt4, Tmem150a, Phactr1, Slc27a3, Taf4, Bach1, Atp1a1, Emc8, Cnn3, Rarg, Fmn1,
Ufm1, Arrdc5, Sh3bp1, Aym1, Rragd, Flcn, Cd200r1, Cd86, Anp32a, Bub1, Hyal3, Cdk12, Ncor2, Mlxip, Pdpn, Wdr5, Slc12a4, Fut2b, Rcn1, Rcan1, Tshz3, Mgat4c, Usp28, Fgfr2, Crmp1, Osbpl6,
Phc1, Dll4, Tubb3, Rbm14, Rnf32, Dennd2c, Slc44a3, Ephx2, Esrrb, Acp6, Snurf, Ddit3, Prdm14, Trp53inp2, Gimap4, Krt8, Casp6, Nav2, Bmp4, Chchd10, Tagln3, Pou2f3, Asxl1, Map7, Sel1l3,
Rpa2, Kat2a, Krt1, Lef1, Etv4, Eif4a2, Adgrg5, Apba1, Rbfox2, Nanog, Rac2, Saxo6, Cst3, Pde8a, Clmb, Caprin1, A730055C05RIK, H3c3, Nipal1, Tapt1, Tmem154, Swt1, Dhx9, Mllt1, E330018D03RIK,
Tgm2, Stac2, L3mbtl2, Ccdc60, Mmachc, Pdzk1, Jade1, Dppa4, Atp6v1f, Tmsb4x, Cd40lg, Fancc, Mamld1, Foxp1, Elovl6, AI450540, Ireb2, Arhgap21, Stk40, Mn1, Socs3, Adamts6, Nkx3-2, Zic5, Ntmt1,
Rab3ip, Olr1, Idua, Amacr, 5730410E15RIK, Cbx7, Ppp1r1a, Gbe1, Drc5, Klhl5, Mkrn1, Slc7a8, Tmsb10, Dmkn, Kpnb1, Rhob, Shc1, Map3k3, Ccdc12, Nlgn3, Dlgap2, Poglut3, Cdh3, Pianp, TPTE2,
Trip10, Polr2a, Ftl1, Dusp1, Arcn1, Dpysl3, Mpp7, Dnah8, Nrip1, Usp1, Rax, Tdrkh, Il2rg, Gabrp, Calca, Elavl4, Dedd, Pecam1, Hoxc12, Hnmt, Tsc22d4, Zfand2a, Tnrc6c, Myc, Dppa2,
Rlim, St8sia1, Kdm4a, Gjc1, Dusp12, Scn3a, Gnat1, Sall4, Epc2, Sumo3, Lefty2, Adgre5, LOC434280, Kcnh7, Rapgef5, Zfp687, Shroom3, Vmn1r197, Skap2, Mbp, Dlgap1, Spred2, Rapgefl1, Tmem106a, Stat3,
Scgn, Kdm4d, Llgl2, Dgkb, Nras, Ubr5, Gad2, Commd7, Jag1, Zfp385a, Echdc2, Elmo1, Clcn3, Pkd2, Tnrc6b, Grm8, Tmem108, Ifitm1, Galnt1, 40422, Slc7a7, Cct8, Atp5mf, Kif18a, Myd88,
Lrrtm3, Synj2, Ssbp3, Zc3hav1, Eefsec, Pdk1, Dcp1b, Cdk14, Gtf2ird2, Cited2, Gm525, Mpp2, Sdhb, Cald1, Il20ra, Pax9, Syncrip, Tcl1, Anxa6, Cdx4, Runx1t1, Tpm4, Hmgcr, Fez2, Tmprss11c,
Tmem232, Gja1, Mapk4, Lca5l, Snx13, Epha3, Atp2a2, BC030867, Gse1, Etfbkmt, Lonrf2, Xrn2, Zfp101, Mcts1, Lyg1, B3GNT1, Mcub, Usp5, Trappc11, Spats1, LOC434197, Zfr2, Sema6c, Shld2, Nudt1,
Vcan, Cfap206, Ankrd55, Sinhcaf, Cenpn, Fbp2, Fubp3, BC038822, LOC433182, Pex14, Xirp2, Kdelr3, Enpp2, Fbxo36, Sema3d, Mettl6, H3c11, Kcnip4, Lars1, Vars2, Nfkbia, Rhbdd2, D730001G18RIK, Msh6, Abhd11,
Hoxd12, Slc14a2, Inppl1, Asns, Rybp, Sparcl1, Rps29, 2810002G02RIK, Cidea, 3300002I08Rik, Bcl11a, Ankle2, Mctp2, Cspp1, Taar2, Hoxb13, Tle3, Ranbp2, Slc30a3, AK122525, Gsdme, Cdc42ep3, Pdpk1, Tfe3, Ldb1,
Mybl2, Krtdap, Zfp143, Tmem79, Kcmf1, Nfam1, Ncf2, Ptgs1, Fam91a1, Spsb2, Flad1, Neil1, Nbr1, Slc25a36, Tyro3, Zmynd8, Apba2, Chek2, Pkm, Magt1, Spata31, Il6st, Or2l5, Ogfod3, Taf8,
Itgb6, Mat2b, Samtor, Opalin, Tshz2, Mef2b, Adam17, Tcf3, Snai3, Jarid2, Ndst1, Ska2, Fasn, Myo7a, Ptpn13, Gpr153, Serac1, Nptx2, Hesx1, Styxl2, Cse1l, Hnrnpa1, Col18a1, Zfp526, Pirt,
Gamt, Lmo3, Creb5, Glra2, Lhx1, Ager, Epc1, Pkia, Cd68, Pgm3, Wnt3, Ttc23, Ubap2, Izumo1, Tecpr1, Hexb, Hps4, Gpr50, Ptf1a, Hnrnpa2b1, Grik3, Hibadh, Itgb5, Basp1, Lamc3,
Ccnd3, Rps23
